Organism: Homo sapiens
Source: Enrichr library Rare Diseases AutoRIF ARCHS4 Predictions
Set type: genes associated with a disease
Resource: https://amp.pharm.mssm.edu/geneshot/

Genes (200):
ABCD1, ACP5, ACSL1, ADA2, ADGRE2, ADORA2A, AMPD3, AOAH, AP5B1, APOBR, AQP9, ARAP1, ARRB2, BCL3, C1QA, C1QC, C3AR1, C5AR1, CAPG, CASP5, CCL3, CCL3L3, CCR1, CCR5, CCRL2,
CD14, CD163, CD274, CD4, CD40, CD53, CD68, CD84, CD86, CEBPB, CHST11, CLEC4E, CMKLR1, COXFA4L3, CREG1, CSF1R, CTSB, CTSD, CTSS, CTSZ, CXCL16, CXCL3, CYBA, CYBB, CYTH1,
CYTH4, DHX58, EFHD2, EHD1, ELF4, EMILIN2, FCER1G, FCGRT, FERMT3, FGR, FLVCR2, FMNL1, FOLR2, FPR3, FTL, FUCA1, GBP2, GM2A, GMIP, GPR132, GPR84, GRAMD1A, GRN, HCK, HCLS1,
HELZ2, HK3, HLA-A, HLA-E, ICAM1, IER3, IFI30, IFNGR2, IL10RA, IL1B, IL1RN, IL27, IL6R, IRAK2, IRF1, IRF5, ITGAM, ITGAX, KMO, LACTB, LAPTM5, LCP2, LGALS9, LGMN, LILRA6,
LILRB1, LILRB2, LILRB3, LILRB4, LILRB5, LITAF, LRRC25, LYN, MAN2B1, MAP2K3, MAPKAPK2, METRNL, MGAT1, MMP19, MMP9, MOB3C, MPEG1, MSC, MX2, MYO9B, NCF2, NCKAP1L, NFKB1, NFKB2, NFKBIE,
NINJ1, NIPAL4, NOD2, NPC2, NPL, NR1H3, OASL, OGFR, OSCAR, PARP12, PFKFB3, PIK3AP1, PIK3R5, PILRA, PIM3, PLA2G7, PLAUR, PLEKHO1, PLEKHO2, PPM1M, PPP1R18, PRKCD, PSAP, PTAFR, RAB7B,
RASSF5, RELB, RHOG, RNASE1, RNF19B, RPS6KA1, SBNO2, SECTM1, SIGLEC1, SIGLEC9, SIRPA, SLAMF7, SLC15A3, SLC2A6, SLC43A2, SLC7A7, SOCS1, SOCS3, SOD2, SPHK1, SPI1, SQOR, SRC, STAB1, STAT5A,
STX11, STXBP2, TAP1, TBXAS1, TCIRG1, THEMIS2, TICAM1, TLR2, TLR8, TNF, TNFAIP2, TNFAIP8, TNFRSF14, TNFRSF1B, TNIP1, TOM1, TRAF1, TRIM25, TYMP, TYROBP, UNC93B1, VASP, VAV1, VSIG4, ZC3H12A

Set: Giant cell myocarditis
